GO term: nuclear pore nuclear basket
Species: Xenopus tropicalis
Database: Gene Ontology annotations
Description: A filamentous, cage-like assembly on the nuclear face of the nuclear pore complex (NPC). In S. cerevisiae, Mlp1p and Mlp2p are two major components of the NPC nuclear basket. In vertebrates, Tpr is a major component.
Identifier: GO:0044615
Parent terms: is a nuclear protein-containing complex; part of nuclear pore
Aspect: cellular component
Evidence codes: IBA biological aspect of ancestor

Genes annotated directly (1):
- gin1 (gypsy retrotransposon integrase 1): part of, IBA
